Disease: Methylmalonyl-CoA Epimerase Deficiency
Species: Homo sapiens
Database: Rat Genome Database disease ontology annotations
Identifier: DOID:9000454
Synonyms: MCEE-RELATED CONDITION; METHYLMALONIC ACIDEMIA DUE TO METHYLMALONYL-COA EPIMERASE DEFICIENCY; Methylmalonyl-CoA Racemase Deficiency
Parent terms: is a amino acid metabolic disorder
Evidence codes: EXP inferred from experiment; IAGP association of genotype and phenotype

Genes annotated directly (1):
- MCEE (methylmalonyl-CoA epimerase): EXP from CTD; IAGP from OMIM; IAGP from ClinVar PMID:16697227; 5 more
